Organism: Macaca mulatta
Source: Gene Ontology annotations
Aspect: molecular function
Evidence codes: IEA electronic annotation

Genes annotated directly (1):
- CTCF (CCCTC-binding factor): enables, IEA

GO term: chromatin insulator sequence binding
Binding to a chromatin insulator sequence, a DNA sequence that prevents enhancer-mediated activation or repression of transcription.
Identifier: GO:0043035
Parent terms: is a chromatin DNA binding
